Organism: Candida tropicalis MYA-3404
Source: Gene Ontology annotations
Aspect: molecular function
Further genes annotated only to more specific terms: 1494
Evidence codes: IEA electronic annotation

Genes annotated directly: enables, IEA (351):
ARO8, CTRG_01368, ICL1, CTRG_02079, CTRG_02765, PEL1, ARO4, SHM2, APA2, CTRG_03020, POT1, TKL1, OYE2, CTRG_03611, CTRG_05854, APG7, ECI1, SPE3, LYS22, CTRG_02225, CTRG_03247, BET2, CTRG_05902, CTRG_05375, PTC7,
PNP1, FUM12, CTRG_00162, AAT21, SPO11, ADE17, PMA1, CTRG_04309, CTRG_04114, RPP1, SPE1, CTRG_01338, UBA4, PYC2, CTRG_06099, FAT1, CTRG_00430, GPM1, CTRG_04991, CTRG_02090, CTRG_00985, PTC6, ARG8, CTRG_00666, CTRG_05783,
SPL1, CYS3, ARG4, LEU4, CPA2, GRP1, EXG2, ERG10, MCT1, CTRG_04304, SHM1, CTRG_01974, HIS5, CTRG_03959, CTRG_01471, MIS11, CTRG_00355, TRP1, ADE5,7, UBA1, CTRG_00832, ENA2, MEU1, HEM1, CTRG_06101,
CTRG_01391, CTRG_00797, PMM1, URA1, CTRG_02202, GLT1, AAT22, CTRG_02647, PLD1, CYM1, DFG5, CTRG_03101, MDH1-3, PHR1, RCL1, CTRG_01469, DPP2, CTRG_03927, UBA2, NTG1, FAA21, GCV2, CTRG_04659, CCC2, AMS1,
ACH1, CTRG_02993, MET10, CTRG_01888, BGL2, CTRG_01663, TAL1, PHR3, PTC4, NTH1, CTRG_01783, CTRG_02395, CTRG_04843, AXL1, STR2, CTRG_06142, CTRG_01034, ACC1, GPI13, CTRG_01732, CTRG_02110, CTRG_04945, CTRG_05358, OGG1, STE23,
ARO1, ILV2, PDC11, HEM2, CTRG_04781, POT1-2, PDC12, CTRG_05017, CYR1, MET16, TFG1, FAA2-3, CTRG_05751, URA2, ERG13, CTRG_03708, CTRG_02118, CTRG_03338, EBP1, CTRG_05950, CHT4, AIP2, EBP7, CTRG_05691, PHR2,
SNZ1, CTRG_02474, CTRG_03756, HEX1, CTRG_01539, CTRG_04092, CTRG_01907, CTRG_05122, ACS2, ROT2, CTRG_01109, CTRG_00533, CTRG_06079, TPI1, CTRG_01784, PHO8, MAS2, CTRG_03040, ARO9, GAD1, PFK26, TPS1, RRP6, MDH1-1, FAA2-1,
MUQ1, CTRG_06083, MAS1, CAR2, HNT1, CTRG_02415, CTRG_02989, SDS24, MCD4, CHT3, GAL7, CTRG_01094, FAA4, CWH8, CTRG_04327, PGA4, CTRG_00756, XOG1, SMM1, LCB2, CTRG_01152, GAL10, CTRG_03299, ALO1, CTRG_02843,
CHT1, ILV3, UGA1, EHD3, ADE2, CTRG_05389, FBA1, CTRG_04080, CTRG_03900, CDC43, PAN6, ALT1, AAT1, CTRG_02361, CTRG_06226, PTC8, CTRG_04682, CTRG_00031, CTRG_03230, IPT1, FAS2, CTRG_02834, CTRG_03513, THI6, PTC1,
CTRG_04009, HYU1, CTRG_01237, CRP1, CTRG_04364, GAL102, PGA5, LSC2, CTRG_00464, SGA1, CTRG_02244, RPB4, DCW1, FAD1, CTRG_03043, QCR2, CTRG_06129, DPP3, CTRG_05500, TPS2, CTRG_02150, PNC1, RAM1, LAB5, CTRG_00858,
GLC3, CTRG_05934, CTRG_05660, MAL2, DLD1, GRE2, LEU42, OYE32, FCA1, FAA2, TRP3, CWH41, BIO2, CTRG_03019, PTC2, CTRG_02677, ATC1, NMA111, LSC1, GPM2, CTRG_03162, FOX3, CTRG_02123, CTRG_01492, CTRG_02817,
CTRG_00417, CTRG_00171, CTRG_03472, TRP5, ACS1, CTRG_03852, CTRG_00461, CTRG_04308, PCT1, CTRG_01886, ADE13, PDB1, CTRG_01470, CTRG_00652, GPI7, CTRG_05072, CTRG_03983, GCA2, CTRG_03682, DUR1,2, CTRG_04696, LYS21, GDB1, CTRG_03707, CTRG_05578,
CTRG_06108, CDA2, PDE2, CTRG_03607, CTRG_05126, EXO1, DUS4, ARO3, CTRG_01070, CTRG_04880, FAV3, CTRG_01837, AUR1, MLS1, MP65, URA3, CHT2, CTRG_04987, ARO10, CTRG_01788, ADE6, CTRG_01555, PTC5, CTRG_04440, PMR1,
CTRG_00175, RAD2, CTRG_04637, CDC19, MDH1, CTRG_01064, SNF4, MET15, TPS3, GLN1, SPR1, CEM1, CTRG_04329, CYB2, CTRG_01089, RIO2, UGA11, BAT21, CTRG_03635, SSY5, BAT22, CTRG_04851, CTRG_01662, CTRG_05402, ELP3,
CTRG_01242

GO term: catalytic activity
Catalysis of a biochemical reaction at physiological temperatures. In biologically catalyzed reactions, the reactants are known as substrates, and the catalysts are naturally occurring macromolecular substances known as enzymes. Enzymes possess specific binding sites for substrates, and are usually composed wholly or largely of protein, but RNA that has catalytic activity (ribozyme) is often also regarded as enzymatic.
Identifier: GO:0003824
Synonyms: enzyme activity
Parent terms: is a molecular_function
Child terms with annotated genes: cyclase activity (1); oxidoreductase activity (391); transferase activity (560); hydrolase activity (546); lyase activity (63); isomerase activity (125); ligase activity (97); demethylase activity (1); catalytic activity, acting on a protein (345); catalytic activity, acting on a nucleic acid (239); deacylase activity (20); non-ribosomal peptide synthetase activity (1)
